GO term: distal dendrite
Species: Mus musculus
Database: Gene Ontology annotations
Description: The dendrite of the dendritic tree that is farthest away from the neuronal cell body (the soma).
Identifier: GO:0150002
Parent terms: is a dendrite
Child terms with annotated genes: apical distal dendrite (1)
Aspect: cellular component
Evidence codes: ISO sequence orthology

Genes annotated directly (2):
- Slc1a1 (solute carrier family 1 (neuronal/epithelial high affinity glutamate transporter, system Xag), member 1): located in, ISO
- Map2 (microtubule-associated protein 2): located in, ISO
